Organism: Homo sapiens
Source: SMPDB, Enrichment Map gene sets

Genes (21):
ACO2, CS, DHTKD1, DLAT, DLD, DLST, FH, IDH3A, IDH3B, IDH3G, MDH1, MPC1, PC, PDHA1, PDHB, SDHA, SDHB, SDHC, SDHD, SUCLG1, SUCLG2

Pathway: Fumarase Deficiency
Identifier: SMP0000547
